# Ppif

Organism: Mus musculus
Source: miEAA, miRTarBase mature

microRNAs (2):
- mmu-miR-34b-5p
- mmu-miR-30b-3p
